MGST3
Homo sapiens, miEAA, NPInter mature

microRNAs (17):
- hsa-miR-1255b-5p
- hsa-miR-543
- hsa-miR-494-3p
- hsa-miR-29b-2-5p
- hsa-miR-195-3p
- hsa-miR-135b-5p
- hsa-miR-340-5p
- hsa-miR-4429
- hsa-miR-1255a
- hsa-miR-129-5p
- hsa-miR-320b
- hsa-miR-142-3p
- hsa-miR-212-5p
- hsa-miR-29a-5p
- hsa-miR-103a-2-5p
- hsa-miR-320c
- hsa-miR-320d
